Organism: Homo sapiens
Source: ChEA3 tissue library, hematopoietic
Content: genes co-expressed with the factor in samples of this tissue

Co-expressed genes (300):
CCL19, LAMP3, IDO1, MMP7, CRLF2, SERPINB7, CCR7, CD274, UBD, CFB, LAD1, AF165138.7, IL4I1, TRAF1, EBI3, CXCL13, RAMP1, MSC, COXFA4L3, MMP12, CCL22, HLA-W, SLC26A9, SLC7A11, CXCL5,
ETV3L, GCGR, SYNGR2, ADAMDEC1, CBR3, TXN, BIRC3, RASSF4, KRT19P2, CD83, HLA-DOB, CD86, CD80, GBP1, CXCL1, ADAM19, TAP1, XXBAC-BPG246D15.9, LORICRIN, CXCL16, SMTNL2, HLA-H, PTH1R, CCL2, PTPN1,
PPM1E, TMSB4XP4, CYRIA, ANXA6, CCL7, GJB2, ZBED2, CTB-56J15.1, NUB1, HLA-DQA2, HLA-DRB6, ADORA2A, LSP1, NPR1, TRADD, RP11-432M8.11, STAT1, HLA-DQB1, ALDH2, MT1F, AK8, HTATIP2, HAPLN3, PRAMEF36P, CCL8,
CSF2RA, SLAMF1, VMO1, PLA2G7, LAP3, NEFH, RASL10B, SLAMF7, IL23A, CTD-2135J3.4, TMSB4X, CTSH, SAMSN1, NCCRP1, LILRA3, SQSTM1, TNFRSF18, HCK, RFTN1, P2RX5, BCHE, DUSP4, HLA-DRB3, DHX58, EHF,
ITIH3, RAB9A, IL2RA, TRAFD1, EZR, CREG1, CYP27B1, ACTBP11, GPR183, POPDC3, CYTIP, FABP5P7, DLL4, HLA-G, RP1-241P17.4, SH3KBP1, LCNL1, SLAMF8, CCL17, PPA1, TMSB10, MS4A1, MT1H, SLC3A2, FABP5,
HLA-DRB7, CDKN1A, ABHD12, CLPTM1, ADPRHL1, CH17-140K24.5, RP11-579D7.8, ABCA3, IFI30, HLA-DRB1, FBXW5, IRF7, POTEE, CD40, NCAM2, GK, ACP5, UROC1, P2RY10, BCL2L11, SLC7A2, AC005237.2, NAPSB, MMP19, DAPP1,
ATP5F1EP2, SOX7, CDH24, KHDC1P1, ETV3, EPSTI1, WARS1, DKK2, IGSF9B, FPR3, B2M, KCNS3, ZBTB32, RP11-432M8.17, CTB-179I1.2, RP5-860F19.8, CYP1B1, KRT18P21, CYP27A1, KYNU, ME1, NCAM1, RP11-60C6.5, SLC18A3, NINJ1,
NRCAM, ASMTL, SP7, IL1B, LRRC10B, GFPT2, NGB, TRIM26BP, PSME2, MVP, FTH1, TNFRSF13C, AOC1, MTUS1, PXDN, PHOX2A, MAB21L1, NEFL, ELAVL4, PCDHA14, PHYHIPL, PRPH, SLC39A1, CCL13, MARCHF11,
TWIST1, FAM163B, PCDHB6, TLX2, ECEL1, HRH3, CNTFR, SLC41A2, ANXA2, RGS5, HMG20B, STMN2, KCNK9, DDC, TH, HAND2, TGFA, SHC3, FAM167A, MYCN, MACROH2A2, FSCN1, SYNPO2, TBCB, RP1-130H16.18,
SRC, PCDHB4, PLEKHN1, CH17-12M21.1, ATP1B3, SCG2, TAGLN3, EP400, HMX1, SPPL2A, TRIM67, RIMS4, CPLX2, CHGA, RTP5, PHF21B, EBF4, HOXC4, TFAP2B, TBX3, FOXD4L3, SQOR, CLVS2, INA, SLCO4A1,
HOXC5, SNAP91, MX1, OSTF1, AHRR, HLA-A, MAP2, DOCK4, HLA-DPA1, SP140, L1CAM, TBC1D14, CDK5R2, PLPPR5, VIP, IZUMO4, DOK4, SDC2, TBC1D10A, VGF, TUB, TVP23A, CAMK1G, FLOT1, S1PR1,
MT1B, HLA-C, DPYSL4, MAB21L2, SRRM3, SYN2, BIN1, TUBB2B, FABP6, PCDHA8, FAM131C, PHOX2B, GAL3ST3, TNFRSF1B, MARCKSL1, KIF5C, FAIM2, NSG2, ADAMTS19, PRSS12, PPP1R16B, MUCL1, LGR5, MGLL, PRDM13

Transcription factor: INSM1 (INSM transcriptional repressor 1)
